chemical synaptic transmission, postsynaptic (GO:0099565)
Danio rerio, FishEnrichr library GO Biological Process 2018

Set type: genes annotated to a Gene Ontology biological process

Genes (9):
- grin2aa (glutamate ionotropic receptor NMDA type subunit 2A a)
- grin2ab (glutamate ionotropic receptor NMDA type subunit 2A b)
- grin2bb (glutamate ionotropic receptor NMDA type subunit 2B b)
- grin2cb (glutamate ionotropic receptor NMDA type subunit 2C b)
- grin2da (glutamate ionotropic receptor NMDA type subunit 2D a)
- npas4a (neuronal PAS domain protein 4a)
- npas4b (neuronal PAS domain protein 4b)
- npffl (neuropeptide FF-amide peptide precursor like)
- slc6a9 (solute carrier family 6 member 9)
